Organism: Homo sapiens
Source: Enrichr library ARCHS4 TFs Coexp
Set type: genes whose expression correlates most with the named gene across public RNA-seq samples
Resource: http://amp.pharm.mssm.edu/archs4

Genes (299):
NPM1P13, H3C7, TRIM6-TRIM34, MARVELD2, EIF4A2, RP13-279N23.2, RP11-172C16.4, PCNX2, BAGE2, KCNMB4, ADGRF3, CDKL1, VDAC1P11, XRCC3, AC005822.1, RP11-401E9.3, RP11-169K16.8, COG8, PRPF19, GBX1, AGMAT, KRT17P8, SLC24A4, BSND, DNAJB5P1,
TAF1D, H2AC12, H2AC11, SNHG32, GGA1, WDR31, C12orf57, PSPH, TMC5, NPM1P38, UNC13C, FKRP, NPM1P14, MTRNR2L7, EEF1A1P9, ARHGAP5, H2BP2, RP11-302I18.1, H2AZP1, ADCY9, RPL5P6, H4C16, EEF1A1P19, GAPDHP14, FGF8,
DPP9, SULT1A1, ADCY6, CCNL1, PCDHGA1, H4C8, H3C3, BRAT1, CCAR1, PAQR5, ZNG1F, UBE2SP1, H3C13, EEF1A1P29, MRPL11, H2BC18, GAPDHP38, H2AC8, H4C5, H2BC17, TIMM50, AC067940.1, ACTG1P12, MTRNR2L3, AC016708.2,
RP5-875O13.7, RP11-701H24.9, KHSRPP1, AACS, H2BC19P, AC019109.1, IL6STP1, NDUFS7, RPLP0P2, H3C1, EIF4BP3, OSBPL10, BPIFA4P, RP11-345J4.3, RP11-480G7.2, LIPI, PLAG1, NR1H4, SETP5, TRBV11-3, RP11-146N23.1, ATP5MC3, RASL10B, MARK2P8, CHKA,
AC000078.5, CTC1, GNL3, SLCO1A2, WDR74, DDX39B, RP11-570L14.1, RP11-347C12.3, PLCD4, RP11-154D6.2, ATAD2, HINT3, FTH1P7, AC139143.2, WDR72, H2BC8, UBAP2, ZNG1A, SAMD13, CDK19, KCNJ2, RP11-524L6.2, MMACHC, H3C11, MTCO1P2,
KLB, TRBV29-1, PFAS, H1-1, H3C12, ZNG1E, H2BC7, ZNF546, EEF1A1P5, CRELD2, TNFAIP8, H3C10, H3C2, H2BC15, KRT8P9, RANBP1, MYO10, CD6, SLC26A6, SUMO2P6, CTB-75G16.1, ARGFX, MEMO1, ZSCAN5A, NBPF17P,
UST, AC004980.7, AC007389.1, GBP1P1, CSKMT, BLCAP, SIAE, COA5, MAPK9, UBQLN4P1, EIF4E2P2, RPL7L1, ID1, EIF4A1P5, RPL7P60, BHLHA15, CASP10, GFOD1, HSPB9, BRMS1, AL135787.1, LIN28B, SPPL2B, HNRNPA1P52, COX7C,
SETP22, SLC25A48, H4C14, RPL7P9, SNHG33, LRP3, H3C6, ZNF774, WBP1, KRT8P45, RPSAP36, BLTP3A, H3P4, RP11-1094M14.7, U91328.2, GSR, KRT18P65, HOXD11, KRT18P25, TSPAN10, ACTG1P4, AKR1B10, BPNT1, DTWD2, RMND5B,
ZNG1C, H2AC4, RP11-140L24.4, KRT8P3, ALYREF, PNMA6B, CYP2D6, NKAPD1, H2BC5, AC004386.4, RBMX, H2BP1, ZNF69, H3C15, ZNG1B, ZNF75A, FCGR2A, H2BC4, SIRPAP1, ZNF414, POLR3A, RABGGTB, EEF1A1P4, USF1, H2AC17,
ANKRD30B, TUBD1, H2BC12L, RP5-837I24.1, RP11-481K9.4, ZNF638, RP11-286N22.8, RNF123, EEF1A1P6, KRT8P47, DDTL, EXOSC1, H4C2, ZNF277, HNRNPLP1, KRT18P33, YWHAZP2, NOP56, EEF1A1P25, POTEJ, TMEM107, AC008686.1, EEF1A1P13, ARGFXP1, H2AC19,
EEF1A1P33, S1PR3, H2BC26, YWHAZP5, SMLR1, CDC5L, LY6G5B, DDX25, ITPRIPL1, H2BC3, H2BC11, PGAM5, SLC4A8, DUSP9, RP11-382N13.3, EIF1P6, RASGEF1C, DDB1, H2AC15, SIRT5, RAB12, CTC-360G5.8, DACT3, TRIM41, AOX2P,
RPS6KB2, PRMT7, RP11-20I23.1, PGPEP1, UNGP1, RTL1, H3C14, BICC1, CFAP20DC, AC092066.6, PLEKHJ1, C19orf48P, CTD-2369P2.10, MTND5P11, KRT8P11, CMB9-22P13.1, EEF1A1P11, H4C15, H2BC6, KLLN, TCF23, RP1-34B20.21, CARM1LP, AC005943.2

Set: HES7 human tf ARCHS4 coexpression
